Pathway: fluoxetine pharmacodynamics pathway
Species: Homo sapiens
Database: Rat Genome Database Pathway Ontology annotations
Description: The pathway of fluoxetine-target interaction and of the biochemical or physiological responses to drug. The drug is used in the treatment of major depressive disorders and its effect results from selective inhibition of serotonin reuptake. Genetic variations can cause differences in the response of the organism to the drug.
Identifier: PW:0002030
Parent terms: is a fluoxetine drug pathway
Evidence codes: EXP inferred from experiment

Genes annotated directly: EXP from SMPDB (35):
ADRA1A SLC6A2 OPRM1 FXYD2 KCND2 ATP1B1 ATP1A1 CACNA1A SCN10A PCSK2 ATP1B4 SLC6A3 POMC GRIN2A ATP1A3 SCN1B HTR1A SLC6A4 ATP1B2 KCNIP2 GRIN1 GRIN3A DRD1 CHRNB2 ATP1A2
CHRNA4 CACNA2D2 CACNB1 CYP3A5 CYP2C19 ATP1B3 CYP2D6 CYP3A4 CYP2C9 ATP1A4
